# circadian sleep/wake cycle process

Organism: Rattus norvegicus
Source: Gene Ontology annotations
Aspect: biological process
Evidence codes: IEA electronic annotation

A behavioral process involved in the cycle from wakefulness through an orderly succession of sleep states and stages that occurs on an approximately 24 hour rhythm.

Genes annotated directly (1):
- Hcrtr2 (hypocretin receptor 2): involved in, IEA

Further genes annotated to more specific terms (3):
Btbd9 Pln Gabrb3

Identifier: GO:0022410
Parent terms: is a circadian behavior; part of circadian sleep/wake cycle
Child terms with annotated genes: circadian sleep/wake cycle, REM sleep (1); circadian sleep/wake cycle, non-REM sleep (1); circadian sleep/wake cycle, sleep (3)
